phosphoribosyl-ATP diphosphatase activity
Aspergillus nidulans FGSC A4, Gene Ontology annotations

Catalysis of the reaction: 1-(5-phospho-D-ribosyl)-ATP + H2O = 1-(5-phosphonatoribosyl)-5'-AMP + diphosphate + H+.

Identifier: GO:0004636
Synonyms: phosphoribosyl-ATP pyrophosphatase activity
Parent terms: is a pyrophosphatase activity
Aspect: molecular function
Evidence codes: IEA electronic annotation

Genes annotated directly (1):
- ANIA_00797 (trifunctional histidinol dehydrogenase/phosphoribosyl-AMP cyclohydrolase/phosphoribosyl-ATP diphosphatase): enables, IEA
